Organism: Mus musculus
Source: miEAA, GO Annotations indirect mature

microRNAs (13):
mmu-miR-5101, mmu-miR-34a-5p, mmu-miR-9-5p, mmu-miR-34b-5p, mmu-miR-425-5p, mmu-miR-128-3p, mmu-miR-223-3p, mmu-miR-181a-5p, mmu-miR-1897-5p, mmu-miR-692, mmu-miR-335-3p, mmu-miR-129-5p, mmu-miR-17-5p

microRNA set: regulation of lung goblet cell differentiation (GO:1901249)
